Relations of Homo sapiens RAB11A in MSigDB transcription factor motif sets, through Pathway Commons

RAB11A has its expression controlled by AR; ETS2; FOXN1; GATA1; LEF1; NR3C1; PAX4; PAX5; SP1; ZIC1; ZIC2; ZIC3.